Organism: Rattus norvegicus
Source: Gene Ontology annotations
Aspect: biological process
Evidence codes: ISO sequence orthology

Genes annotated directly (1):
- Rln1 (relaxin 1): involved in, ISO

Further genes annotated to more specific terms (2):
- Pthlh (parathyroid hormone-like hormone)
- Rxfp1 (relaxin family peptide receptor 1)

GO term: nipple development
The progression of the nipple over time, from its formation to the mature structure. The nipple is a part of the mammary gland that protrudes from the surface ectoderm.
Identifier: GO:0060618
Parent terms: is a animal gross anatomical part developmental process; part of mammary gland development
Child terms with annotated genes: nipple morphogenesis (2)
